Disease: Erythrokeratoderma
Species: Homo sapiens
Database: DisGeNET, all sources
UMLS: C0432330
Class: Congenital Abnormality

Score 0.3 or more (2):
GJB3 GJA1

Score below 0.1, mostly text-mined (8):
KDSR, SLURP1, GJB4, HLA-DOA, LORICRIN, PLAU, RIEG2, DCPS
